Organism: Rattus norvegicus
Source: miEAA, GO Annotations indirect mature

microRNAs (1):
rno-miR-29b-3p

microRNA set: collagen type I trimer (GO:0005584)
